Organism: Homo sapiens
Source: Enrichr library Orphanet Augmented 2021
Set type: genes associated with a disease
Resource: http://www.orphadata.org/

Genes (101):
- ACSL6 (acyl-CoA synthetase long chain family member 6)
- ADCY2 (adenylate cyclase 2)
- AMER2 (APC membrane recruitment protein 2)
- AMER3 (APC membrane recruitment protein 3)
- AP3B2 (adaptor related protein complex 3 subunit beta 2)
- ARHGEF9 (Cdc42 guanine nucleotide exchange factor 9)
- ATCAY (ATCAY kinesin light chain interacting caytaxin)
- ATP1B2 (ATPase Na+/K+ transporting subunit beta 2)
- B3GAT1 (beta-1,3-glucuronyltransferase 1)
- C4orf50 (chromosome 4 open reading frame 50)
- CA10 (carbonic anhydrase 10 (inactive))
- CACNA1A (calcium voltage-gated channel subunit alpha1 A)
- CACNA1E (calcium voltage-gated channel subunit alpha1 E)
- CADPS (calcium dependent secretion activator)
- CELF4 (CUGBP Elav-like family member 4)
- CNTN2 (contactin 2)
- CNTNAP5 (contactin associated protein family member 5)
- CTNNA2 (catenin alpha 2)
- CYP46A1 (cytochrome P450 family 46 subfamily A member 1)
- DCX (doublecortin)
- DDX25 (DEAD-box helicase 25)
- DLGAP1 (DLG associated protein 1)
- DPP10 (dipeptidyl peptidase like 10)
- DPP6 (dipeptidyl peptidase like 6)
- ELAVL3 (ELAV like RNA binding protein 3)
- FABP7 (fatty acid binding protein 7)
- FAM135B (family with sequence similarity 135 member B)
- FAM181B (family with sequence similarity 181 member B)
- FGF13 (fibroblast growth factor 13)
- FRRS1L (ferric chelate reductase 1 like)
- GABRA1 (gamma-aminobutyric acid type A receptor subunit alpha1)
- GAD2 (glutamate decarboxylase 2)
- GDAP1L1 (ganglioside induced differentiation associated protein 1 like 1)
- GFAP (glial fibrillary acidic protein)
- GNAO1 (G protein subunit alpha o1)
- GRIA1 (glutamate ionotropic receptor AMPA type subunit 1)
- GRIA2 (glutamate ionotropic receptor AMPA type subunit 2)
- GRIA4 (glutamate ionotropic receptor AMPA type subunit 4)
- GRM3 (glutamate metabotropic receptor 3)
- HCN1 (hyperpolarization activated cyclic nucleotide gated potassium channel 1)
- JAKMIP1 (janus kinase and microtubule interacting protein 1)
- JAKMIP2 (janus kinase and microtubule interacting protein 2)
- JPH4 (junctophilin 4)
- KCNA2 (potassium voltage-gated channel subfamily A member 2)
- KCNB1 (potassium voltage-gated channel subfamily B member 1)
- KCNJ9 (potassium inwardly rectifying channel subfamily J member 9)
- KCNK10 (potassium two pore domain channel subfamily K member 10)
- KIF5C (kinesin family member 5C)
- LIX1 (limb and CNS expressed 1)
- LSAMP (limbic system associated membrane protein)
- MAGI2 (membrane associated guanylate kinase, WW and PDZ domain containing 2)
- MCF2L2 (MCF.2 cell line derived transforming sequence-like 2)
- MIR9-1HG (MIR9-1 host gene)
- MMD2 (monocyte to macrophage differentiation associated 2)
- NCAN (neurocan)
- NRXN1 (neurexin 1)
- NSG1 (neuronal vesicle trafficking associated 1)
- NSG2 (neuronal vesicle trafficking associated 2)
- NTRK3 (neurotrophic receptor tyrosine kinase 3)
- OTUD7A (OTU deubiquitinase 7A)
- PAK3 (p21 (RAC1) activated kinase 3)
- PAK5 (p21 (RAC1) activated kinase 5)
- PMP2 (peripheral myelin protein 2)
- PPP2R2B (protein phosphatase 2 regulatory subunit Bbeta)
- PTPN5 (protein tyrosine phosphatase non-receptor type 5)
- PTPRZ1 (protein tyrosine phosphatase receptor type Z1)
- RAB3C (RAB3C, member RAS oncogene family)
- RFX4 (regulatory factor X4)
- RIC3 (RIC3 acetylcholine receptor chaperone)
- RPH3A (rabphilin 3A)
- SCG3 (secretogranin III)
- SCN1A (sodium voltage-gated channel alpha subunit 1)
- SCN3B (sodium voltage-gated channel beta subunit 3)
- SEZ6 (seizure related 6 homolog)
- SEZ6L (seizure related 6 homolog like)
- SLC17A6 (solute carrier family 17 member 6)
- SLC24A2 (solute carrier family 24 member 2)
- SLC4A10 (solute carrier family 4 member 10)
- SLITRK2 (SLIT and NTRK like family member 2)
- SNTG1 (syntrophin gamma 1)
- SORCS3 (sortilin related VPS10 domain containing receptor 3)
- SRRM4 (serine/arginine repetitive matrix 4)
- ST8SIA1 (ST8 alpha-N-acetyl-neuraminide alpha-2,8-sialyltransferase 1)
- ST8SIA3 (ST8 alpha-N-acetyl-neuraminide alpha-2,8-sialyltransferase 3)
- STMN4 (stathmin 4)
- SYNPR (synaptoporin)
- TAFA1 (TAFA chemokine like family member 1)
- TCEAL2 (transcription elongation factor A like 2)
- TMEM130 (transmembrane protein 130)
- TMEM196 (transmembrane protein 196)
- TNR (tenascin R)
- TRPM3 (transient receptor potential cation channel subfamily M member 3)
- TTYH1 (tweety family member 1)
- UNC80 (unc-80 subunit of NALCN channel complex)
- VSTM2A (V-set and transmembrane domain containing 2A)
- VSTM2B (V-set and transmembrane domain containing 2B)
- VWC2L (von Willebrand factor C domain containing 2 like)
- WSCD2 (WSC domain sialate O sulfotransferase 2)
- XKR4 (XK related 4)
- ZDHHC15 (zDHHC palmitoyltransferase 15)
- ZFR2 (zinc finger RNA binding protein 2)

Gene list: Spinocerebellar ataxia type 12 ORPHA:98762
